# protein localization to centriolar satellite

Organism: Mus musculus
Source: Gene Ontology annotations
Aspect: biological process
Evidence codes: IEA electronic annotation; ISO sequence orthology

A process in which a protein is transported to, or maintained in, a location within a centriolar satellite.

Genes annotated directly (1):
- Lrrc45 (leucine rich repeat containing 45): involved in, IEA; ISO

Identifier: GO:0120329
Synonyms: protein localisation to centriolar satellite
Parent terms: is a protein localization to centrosome
